Organism: Drosophila melanogaster
Source: Alliance of Genome Resources disease annotations
Evidence codes: IEA electronic annotation

Associated genes (1):
- Asx (Additional sex combs): implicated via orthology, IEA based on ASXL3 (Hsa)

Disease: Bainbridge-Ropers syndrome
A syndrome that is characterized by delayed psychomotor development, severe intellectual disability with poor or absent speech, hypotonia, feeding difficulties, poor growth, and dysmorphic facial features and that has material basis in heterozygous mutation in the ASXL3 gene on chromosome 18q12.
Identifier: DOID:0080893
Synonyms: ASXL3-RELATED CONDITION; ASXL3-related disorder; BRPS; SEVERE FEEDING DIFFICULTIES-FAILURE TO THRIVE-MICROCEPHALY DUE TO ASXL3 DEFICIENCY SYNDROME
Parent terms: is a autosomal dominant disease; is a syndrome; is a Growth Disorders; is a Developmental Disabilities; is a Psychomotor Disorders
